# ZNF257 (zinc finger protein 257)

Organism: Homo sapiens
Source: ChEA3, Enrichr query co-occurrence library
Content: the 300 genes that most often appear with the factor in gene lists submitted for enrichment analysis

Co-occurring genes (299):
ZNF208, ZNF492, EGR1, ZNF43, AURKB, ZNF681, ZNF493, ZNF93, ZNF486, FGFR1, ZNF85, ZNF682, CPA4, CXCL10, ZNF100, ZNF560, DLEC1, ZNF90, LRIG1, ZNF676, ZNF253, ZNF626, FANCA, CXCL8, THBS1,
SYT1, TOP2A, CXCR4, ZNF528, ARHGAP42, PXDN, PCDHB16, PMEL, KIF5C, ZNF675, ZNF273, CHEK2, NLRP2, SLC2A3, MRPL36, ZNF254, FOSB, NCOA3, VSIG2, HOOK2, MKI67, ASPM, FZD9, TET1, ZNF714,
TTK, PTP4A3, DLGAP5, CDK1, ZNF99, MYBL2, LMNB1, ZNF737, IFI44L, LPAR1, KIT, FOS, ZNF91, CENPE, RRM2, IL7R, CELSR1, CYP21A2, DTL, E2F8, DPYSL2, KIF11, MYB, XAF1, ZNF138,
ZNF429, CENPF, HJURP, BLM, SLC16A10, VCAN, ZNF667, ZNF117, SAMD9L, PPP2R2B, GPNMB, CNTNAP2, CENPK, HHAT, CCNE2, CADPS2, ADGRV1, ZNF415, OIP5, PRKAR2B, IFIT1, ZNF439, ZNF98, CDT1, SLC7A11,
BRCA2, GPR19, FGF13, TRPM2, LUM, ZNF506, FAM111B, ZNF610, DNMT3B, CCN2, PKN1, ZNF107, ZNF695, CDH19, DEPDC1, KLF4, PEG3, ZIK1, DEPDC1B, NELL2, DKK1, ZNF708, ZNF726, PLPPR3, DDR2,
XRCC2, CXXC1, SKA1, HELLS, ZNF331, ZNF578, APOBEC3B, SERPINB8, HOOK1, NCAPG, BHLHE40, AKAP12, LGALS12, RYR2, PCLAF, ZNF141, CFH, CDC25A, GPM6B, LAMA1, MMP1, EPHA4, NUF2, SLCO4C1, ELAVL2,
PEG10, COCH, NRXN1, SCG2, PTGS2, KNL1, MCM10, TNC, TFPI2, IFITM1, IGFBP3, RUNX2, JAKMIP2, CCNA2, PDE4B, CDKN3, HSPA2, NCAM2, ABCB1, DDX43, ZNF880, ZNF680, COLEC11, EXO1, AREG,
DACH1, ZEB1, ZNF804A, ZNF114, KIF14, PLK4, SLC25A15, KNTC1, RAD51AP1, MLF2, KIF15, LGALSL, GPRC5A, AOX1, HERC5, USP44, PAEP, ZGRF1, ZNF300, ZNF229, GBP2, PROM1, PTPRZ1, APOE, FANCI,
PLAT, MT2A, ERC2, NPRL3, SMIM29, MAP1B, SAMD9, MME, NUSAP1, CA2, GBP1, ABCG2, MAD2L1, UHRF1, NDC80, SKA3, ANOS1, ZNF732, OAS1, NLGN1, KCNMB3, LRCH4, SGK1, BIRC5, AMIGO2,
ZNF404, FN1, MYEF2, PPARG, IGF2BP3, VWDE, SORL1, NRCAM, ENC1, ESCO2, KDR, TPX2, UBASH3B, CCL2, CCNB1, TIAM1, SATB1, ANXA1, AKR1C3, ZNF738, ZNF430, AQP3, MEST, BST2, ALDH1A2,
TRHDE, TRIM58, HDAC9, PCDH9, SHISA2, CYP1B1, ZNF92, MELK, BEX1, WDHD1, POLR2D, ABLIM1, DDIAS, HECA, NCAPH, FREM2, NR4A3, PDZRN3, CSGALNACT1, DUSP4, KLF2, CLGN, TUBB2B, RBM24, ADAMTS1,
MT1F, ZNF677, ACTG2, SHCBP1, CENPU, MEIS1, NRXN3, TOX4, IFIT3, METAP2, IFI16, CELF2, RAD54B, CDCA8, CENPA, NR2F2, TIMP3, ATAD5, RSAD2, OSER1, CDH2, SORBS1, GLDC, CIP2A
